abnormal pancreatic islet morphology
Mus musculus (genes given as human orthologs), Harmonizome dataset MPO Gene-Phenotype Associations

any structural anomaly of the clusters of hormone-producing cells that are scattered throughout the pancreas (Mammalian Phenotype Ontology, MP_0005215)

Link: http://www.informatics.jax.org/searches/Phat.cgi?id=MP:0005215
Set type: phenotype
Association: gene-phenotype associations from phenotyping studies of knockout mice
Measurement: association by various assays depending on phenotype

Genes (156):
ABCC8, ADIPOR2, AGPAT2, AKAP5, AKT2, ALMS1, ALX3, ANXA7, AQP7, ARX, ASIP, ATF3, ATF4, ATXN2, B2M, BAD, BGLAP, BID, BMAL1, BRD2, CACNA1D, CACNA1E, CADM1, CCDC80, CCKBR,
CD38, CDK4, CES1, CLOCK, COL1A1, COL5A3, CPE, CREBBP, CSF2, CTF1, CYB5R4, CYS1, DACH1, DNAJC3, E2F1, EGFR, EHD4, EIF2AK3, ERO1B, ESR2, FAH, FFAR4, FGF10, FSTL3, G6PC3,
GCG, GCGR, GCK, GDF11, GHR, GLIS3, GPR39, HADH, HHIP, HIPK3, HMGA1, HNF1A, HPRT1, ICOS, IL3, IL6, ILDR2, INS, INSL5, INSM1, INSR, INVS, IRS1, IRS2, ISL1,
KL, KMT2B, LEP, LEPR, LIPE, MAFA, MEN1, MGMT, MIR184, MIR375, MMUT, MNX1, MPG, MYD88, NCOA5, NEUROD1, NEUROG3, NKX2-2, NKX6-1, ONECUT1, OPRM1, OSMR, PARG, PAX2, PAX4,
PAX6, PBX1, PCSK2, PDPK1, PDX1, PGR, PIK3CA, PIK3CB, PITPNA, PKD1, PPARG, PRF1, PRKCD, PRKCI, PRLR, PTF1A, PTPN1, PTTG1, RAPGEF3, RASGRF1, RBM4, RBM4B, RIMS2, RIPPLY3, RPS6,
RPS6KB1, RPSA, SCG5, SEC23B, SEC61A1, SEL1L, SERTAD1, SGMS1, SH2B1, SIDT2, SLC2A2, SLC2A4, SLC8A1, SOCS7, SOX9, SPOP, SSTR5, STAT4, SYTL4, THBS1, THRA, TK1, TLE3, TLR2, TLR3,
TNK1, TOP3B, TUB, UNC13A, VIPR1, WFS1
